Organism: Homo sapiens
Source: Harmonizome dataset Pathway Commons Protein-Protein Interactions
Set type: interacting protein
Association: protein-protein associations from low-throughput or high-throughput protein-protein interaction data
Measurement: association by data aggregation

Genes (739):
ABCF1 ABCF3 ACIN1 ACTB ACTL6A ACTR1A ACTR2 ADNP AFG2A AFG2B AGO1 AGO2 AHNAK AHSA1 AIP AKAP8 ANAPC1 ANAPC2 ANAPC7 ANKMY2 ANLN ANXA11 ANXA7 AP1B1 AP3B1
APBB1IP API5 AQR ARAF ARAP1 ARCN1 ARF4 ARF5 ARFGEF2 ARFIP1 ARGLU1 ARHGEF1 ARHGEF2 ARID1A ATM ATR ATRX AURKA AURKB BABAM1 BAZ1A BCAS2 BCL7C BCLAF1 BID
BLM BRD2 BRD4 BRD7 BRD8 BRIX1 BTAF1 BUB1 BUB1B BUB3 BZW1 BZW2 CACYBP CAND1 CAPG CAPZA1 CARD10 CCNB1 CCNT1 CCT2 CCT3 CCT4 CCT5 CCT6A CCT7
CCT8 CDC16 CDC20 CDC23 CDC27 CDC37 CDC37L1 CDC5L CDC73 CDK1 CDK11A CDK12 CDK3 CDK4 CDK9 CDKN2AIP CEP97 CHD1L CHD3 CHD4 CHD7 CHD8 CHEK1 CHERP CHORDC1
CHUK CKAP5 CLASP1 CLINT1 CLP1 CNOT1 CNOT10 CNOT12 CNOT3 COPA COPB1 COPB2 COPG1 COPG2 COPS3 COPS5 COPS6 CPNE3 CPSF1 CPSF2 CPSF3 CPSF4 CPSF7 CSE1L CSK
CSTF3 CTNNA1 CTNND1 CTTN CUL1 CWC15 DCTN1 DCTN2 DDB1 DDX1 DDX17 DDX19A DDX19B DDX21 DDX23 DDX39A DDX39B DDX3X DDX41 DDX42 DDX46 DDX47 DDX5 DDX6 DEPDC7
DHX15 DHX8 DHX9 DIAPH1 DIAPH3 DIDO1 DMAP1 DNAJA1 DNAJB6 DNAJC13 DNM1L DNM2 DOCK1 DOCK2 DOCK5 DOCK8 DPF2 DRG1 DSP DTYMK DYNC1H1 DYNC1LI1 DYNC1LI2 EBNA1BP2 ECT2
EDC4 EEF1A1 EEFSEC EFTUD2 EGLN1 EHD1 EHD4 EHMT1 EIF2B4 EIF2D EIF2S1 EIF2S2 EIF2S3 EIF3B EIF3E EIF3G EIF3H EIF3I EIF3L EIF4A1 EIF4A2 EIF4A3 EIF4G2 EIF5B ELAVL1
ELF2 ELP1 ENAH EPB41L3 EPPK1 EPS8L2 ERAL1 ERCC1 ERCC6L ETF1 ETV6 EWSR1 EXOC1 EXOC2 EXOC3 EXOC4 EXOC5 EXOC7 EXOSC10 EXOSC6 EZH2 FAF1 FANCD2 FANCI FASN
FEN1 FERMT1 FHOD1 FIP1L1 FKBP4 FKBP5 FUBP1 FUS FYTTD1 G3BP2 GAPDH GATAD2A GATAD2B GCN1 GEMIN4 GEMIN6 GLMN GMPS GNA14 GNAS GNB3 GOLGB1 GPS2 GSDME GSPT1
GTF2I GTF3C1 GTF3C2 GTF3C3 GTF3C4 GTF3C5 GTPBP1 GTPBP4 GULP1 HAUS7 HBS1L HDAC1 HDAC2 HDLBP HELLS HIC2 HIP1R HIRA HLA-B HLTF HNF4A HNRNPA0 HNRNPA1 HNRNPA2B1 HNRNPA3
HNRNPAB HNRNPC HNRNPD HNRNPF HNRNPH1 HNRNPK HNRNPM HNRNPR HNRNPU HSP90AA1 HSP90AB1 HSP90B1 HSPA12A HSPA5 HSPA6 HSPA8 HSPB1 HSPD1 HTATSF1 HUWE1 IK IKBKG ILF2 ILF3 ILK
INTS1 INTS12 INTS13 INTS3 INTS6 INTS8 IPO5 IPO7 IPO9 IQGAP1 ITPK1 KANSL1 KCTD3 KDM1A KHDRBS1 KIF11 KIF21A KIF27 KIF2C KIF4A KIFBP KMT2D KNL1 KPNA1 KPNA2
KPNB1 KTI12 LAS1L LDLRAP1 LENG9 LIMS1 LMNA LMO7 LRRC1 LRRC47 LRWD1 LUC7L2 MACF1 MAD1L1 MAGED2 MAGEE2 MAP2K2 MAP2K3 MAP2K4 MAP2K7 MAP7 MARK2 MATR3 MBD3 MCM4
MCMBP MDN1 MED12 MED12L MED16 MED4 MELK MEPCE METTL13 MLH1 MLKL MORF4L1 MORF4L2 MPP2 MRE11 MRI1 MSH2 MSH6 MTA2 MTA3 MTREX MVP MYBBP1A MYH9 MYO15B
NACC1 NAT10 NBN NCAPD2 NCAPG NCAPH NCOR1 NCOR2 NDC80 NELFB NELFCD NF1 NFIC NFKB2 NIBAN2 NIPBL NOLC1 NONO NPM1 NR2C2 NR2F2 NR2F6 NR3C1 NRG1 NSF
NSUN5 NUCLEOLIN NUDC NUDCD3 NUDT21 NUF2 NUP107 NUP153 NUP155 NUP37 NUP93 OLA1 ORC2 ORC3 OXSR1 PABPC1 PABPN1 PAK1 PAK4 PARP1 PARP4 PARVA PARVB PAXIP1 PBRM1
PCBP1 PCBP2 PCF11 PCNT PDCD2 PDCD6IP PDLIM7 PELO PELP1 PFKM PFKP PHGDH PICALM PIK3R4 PKN2 PKP3 PLEC PLK1 PLRG1 PNN PNPLA2 POGZ POLD1 POLE POLR1C
POLR2A POLR2E POLR3D POLR3E PPFIA1 PPM1D PPP1CA PPP2R1A PPP2R1B PRCC PRKAG1 PRKDC PRP4K PRPF19 PRPF3 PRPF40A PRPF6 PRPF8 PSMC1 PSMC2 PSMC3 PSMC4 PSMC5 PSMC6 PSMD1
PSMD11 PSMD12 PSMD13 PSMD2 PSMD3 PSTPIP2 PTBP1 PTBP2 PTBP3 PTGES3 PUF60 PUM1 PUM2 PURA PWP1 PYGL RACGAP1 RAD18 RAD21 RAD50 RADX RAE1 RALY RANBP2 RANGAP1
RAVER1 RBBP4 RBBP5 RBBP7 RBM10 RBM14 RBM15 RBM17 RBM39 RBM4 RBM45 RBM7 RBMX RCOR1 RFC2 RFC3 RFC4 RFC5 RFX1 RFX5 RIF1 RING1 RIOK1 RNF130 RNF17
RNF2 RNF32-DT RNF41 ROCK2 RPL12 RPL13 RPL19 RPL22 RPL23A RPL24 RPL3 RPL31 RPL36 RPL4 RPL7A RPL8 RPLP0 RPS13 RPS14 RPS18 RPS19 RPS25 RPS3 RPS6KA4 RPS6KB2
RSU1 RTCB RUVBL1 RUVBL2 RXRB SART1 SCAF8 SCRIB SCYL2 SEC23A SEC23B SEC24C SEC31B SEH1L SENP3 SEPTIN7 SEPTIN9 SETX SF3A1 SF3A2 SF3A3 SF3B1 SF3B2 SF3B3 SF3B4
SFI1 SFPQ SHC1 SHOC2 SHROOM3 SIN3A SKP2 SMARCA2 SMARCA5 SMARCAD1 SMARCB1 SMARCC1 SMARCC2 SMARCD1 SMARCE1 SMC1A SMC2 SMC3 SMC4 SMCHD1 SMN2 SNAPC4 SND1 SNRNP200 SNRNP40
SNRNP70 SNRPA SNRPA1 SNRPB2 SNRPD1 SNRPD3 SNRPE SNUPN SNW1 SNX12 SNX2 SPEN SPTAN1 SPTBN1 SQSTM1 SREK1 SRP19 SRP54 SRP68 SRP72 SRRM1 SRRM2 SRSF1 SRSF11 SRSF2
SRSF3 SRSF4 SRSF5 SRSF6 SRSF7 SSUH2 STAB1 STAG1 STAG2 STAT3 STK24 SUGT1 SUMO1 SUPT16H SUPV3L1 SYMPK SYNCRIP TAF12 TAF15 TAF5L TAF9 TANC2 TAOK1 TARDBP TBL1XR1
TCP1 TEDC1 THAP1 THOC1 THOC2 THRAP3 TIAL1 TLN1 TLN2 TMOD3 TMPO TNFAIP2 TNPO1 TOX4 TPR TPX2 TRAP1 TRIM21 TRIM28 TRIP12 TRIP13 TRMT1L TRRAP TRUB1 TSG101
TTC4 TTK TUBA1A TUBA1C TUBA3E TUBA4A TUBB TUBB1 TUBB3 TUBB4B TUBG1 TUBGCP2 TUBGCP3 TUBGCP4 TUFM TWF1 U2AF1 U2AF2 U2SURP UBA5 UBC UBE2M UBE2N UBE2Q1 UBE2S
UBL4A UBN1 UCHL5 UMPS UNC45A UPF1 UPF2 USO1 USP10 USP24 USP39 USP48 VASP VIM VPS33A VPS33B VPS36 VPS51 VRK1 WAPL WDR18 WDR33 WDR5 WIZ WRNIP1
XPO5 XPO6 XRCC6 XRN2 YBX3 YEATS4 YLPM1 YTHDC2 YWHAE YY1 ZBTB7C ZC3HC1 ZNF326 ZNF638

Set: LRRC40
leucine rich repeat containing 40.  (NCBI Entrez Gene Database, 55631)
Link: http://www.ncbi.nlm.nih.gov/gene/55631
